# spinal cord association neuron differentiation

Organism: Homo sapiens
Source: miEAA, miRPathDB GO Biological process mature

microRNAs (1):
- hsa-miR-128-1-5p
